# TG(22:0/22:1(13Z)/22:6(4Z,7Z,10Z,13Z,16Z,19Z))

Organism: Homo sapiens
Source: Harmonizome dataset HMDB Metabolites of Enzymes
Set type: metabolite
Association: protein-metabolite associations by manual literature curation
Measurement: association by literature curation

Genes (34):
- MGLL (monoglyceride lipase)
- APOB (apolipoprotein B)
- PNLIPRP2 (pancreatic lipase related protein 2 (gene/pseudogene))
- PNLIP (pancreatic lipase)
- APOA5 (apolipoprotein A5)
- MOGAT2 (monoacylglycerol O-acyltransferase 2)
- PNPLA4 (patatin like domain 4, phospholipase and triacylglycerol lipase)
- LPL (lipoprotein lipase)
- CEL (carboxyl ester lipase)
- LIPC (lipase C, hepatic type)
- LIPF (lipase F, gastric type)
- CPT1B (carnitine palmitoyltransferase 1B)
- LIPG (lipase G, endothelial type)
- APOA4 (apolipoprotein A4)
- SLC27A1 (solute carrier family 27 member 1)
- MOGAT1 (monoacylglycerol O-acyltransferase 1)
- CES1 (carboxylesterase 1)
- MOGAT3 (monoacylglycerol O-acyltransferase 3)
- CD36 (CD36 molecule (CD36 blood group))
- LIPA (lipase A, lysosomal acid type)
- DGAT1 (diacylglycerol O-acyltransferase 1)
- P4HB (prolyl 4-hydroxylase subunit beta)
- CPT1A (carnitine palmitoyltransferase 1A)
- APOE (apolipoprotein E)
- PLB1 (phospholipase B1)
- MTTP (microsomal triglyceride transfer protein)
- CETP (cholesteryl ester transfer protein)
- LIPE (lipase E, hormone sensitive type)
- APOA1 (apolipoprotein A1)
- CPT2 (carnitine palmitoyltransferase 2)
- PNPLA3 (patatin like domain 3, 1-acylglycerol-3-phosphate O-acyltransferase)
- DGAT2 (diacylglycerol O-acyltransferase 2)
- PNLIPRP1 (pancreatic lipase related protein 1)
- APOC3 (apolipoprotein C3)

Link: http://www.hmdb.ca/metabolites/HMDB46604
